GO term: embryonic skeletal joint development
Species: Bos taurus
Database: Gene Ontology annotations
Description: The process, occurring during the embryonic phase, whose specific outcome is the progression of the skeletal joints over time, from formation to mature structure.
Identifier: GO:0072498
Parent terms: is a embryonic skeletal system development
Child terms with annotated genes: embryonic skeletal joint morphogenesis (5)
Aspect: biological process
Evidence codes: IEA electronic annotation

Genes annotated directly (1):
- OSR1 (odd-skipped related transcription factor 1): involved in, IEA

Further genes annotated to more specific terms (4):
COL2A1, HOXA11, HOXC11, HOXD11
